Organism: Homo sapiens
Source: ChEA3, Enrichr query co-occurrence library
Content: the 300 genes that most often appear with the factor in gene lists submitted for enrichment analysis

Co-occurring genes (298):
NCOA3, EGR1, BHLHE40, EFNA2, PXDN, PIK3R1, CTDSP2, FOXP1, NFIA, MBNL1, SP3, HHAT, PIGU, JUN, TCF7L2, ERBIN, TRAF3, FOXO3, NR3C1, NFIB, PDPK1, CUX1, FOS, HIF1A, RREB1,
LRIG1, ARID5B, RORA, TCF12, DYRK1A, HOOK2, ZFHX3, SLC38A2, COLEC11, STAT3, FEM1C, JMJD1C, ARID1A, AFF1, POLR1G, KLF6, NIPBL, BCL6, CHD6, HNRNPU, CHD7, BCLAF1, FBXW7, SMARCA2, BAZ2B,
CHD9, JARID2, SCAF11, ZNF148, RUNX1, MEF2A, TNPO1, RERE, ZMYND8, ARID2, SGK1, GNPDA1, AHNAK, CREBBP, NFKB1, CELSR1, UTRN, ZMIZ1, NFAT5, PUM2, BRIP1, HBP1, ZEB2, NCOA2, PRKCSH,
NLRP6, LCOR, NCOR2, ARRDC3, ARID1B, MATR3, ETV6, PTEN, SMAD3, SOX4, FOXO1, MCM2, ETS1, DST, CHD2, TNS3, RBM39, BBX, NEDD4L, YY1, NFE2L2, MAP3K1, TLE4, DDIT4, KMT2C,
IRF2, DUSP12, CREB1, MACF1, ARID4B, FNDC3B, DUSP6, OXR1, RBPJ, ZFP36L1, NRIP1, EPRS1, ZFP36L2, TGIF1, ABCA1, KMT2E, TBL1XR1, PTK2, SGMS1, ACTB, BRWD1, CHD1, PTPN12, PHIP, BTG1,
TNRC6B, SP1, BACH2, IGF1R, PICALM, LPP, BPTF, MKLN1, ZNF292, FOXN3, ARID4A, KLF9, AURKB, IL6ST, AKAP13, BAZ1A, KAT6B, MYC, PLPPR3, KLF3, RTN4, ZEB1, PHF3, SPAG9, TRIO,
CFLAR, KLF4, YTHDC1, PKN1, ADD3, IRF1, TXNIP, AFF4, MRTFA, PUM1, IRS2, CSNK1A1, TMPO, SMAD2, JUNB, PPP1R12A, PDE4D, ASPH, WNK1, RBMS1, SPTBN1, KLF13, SMAD7, PDLIM5, ASH1L,
NR2C2, RICTOR, ITM2C, GSE1, EP300, CBLB, MXI1, DHX15, FOSL2, HOOK3, MYH9, ETS2, MCL1, ANKRD11, ATXN1, DDX17, IRF2BP2, TSC22D1, TRIB1, ATRX, HIVEP2, SMAD4, DDR2, HNRNPA2B1, MEF2C,
CDK13, ITGB1, MED13, GATD3, MED13L, WSB1, PABPC1, STAT1, HOOK1, HNRNPD, STAG2, ZBTB20, FLNB, HECA, ROCK1, MAP4K4, NSD1, FKBP5, ARHGAP12, RXRA, PMEPA1, EPC1, NR4A2, NFIC, APP,
MBD1, NCOR1, CELF2, PRKCE, PTMA, ID2, BMPR2, OSBPL8, CDK6, ATP2B1, GPBP1, SLC38A1, TLK1, PKN2, DLEC1, ATP2A2, CITED2, MGAM, FRYL, TRIM24, SETD2, GSK3B, DNPEP, PARD3, CDKN1A,
SRCAP, HECTD1, NFIL3, YWHAZ, GTF2I, IQGAP1, BTG2, MDM4, CAMK2D, NFIX, ASAP1, AZIN1, SF3B1, GNAS, BMAL1, PAPOLA, ZHX2, LRRFIP1, ATF7IP, KAT6A, TPM1, PELI1, DDX3X, FYN, CSNK1G3,
MBNL2, KANSL1, PTP4A3, RARA, GLS2, ELK4, JADE1, PPP2R5C, NUP153, ANKRD12, CPEB2, ZNF638, CREB5, LNPEP, GNAQ, MYCBP2, BIRC6, WAC, PRNP, PTBP3, BCOR, NEK7, FUBP1

Transcription factor: ELF2 (E74 like ETS transcription factor 2)
